ribosylnicotinamide kinase activity (GO:0050262)
Homo sapiens, miEAA, GO Annotations indirect mature

microRNAs (14):
- hsa-miR-1228-3p
- hsa-miR-181a-5p
- hsa-miR-26b-5p
- hsa-miR-3065-5p
- hsa-miR-329-3p
- hsa-miR-362-3p
- hsa-miR-377-3p
- hsa-miR-3941
- hsa-miR-4731-3p
- hsa-miR-4789-3p
- hsa-miR-4801
- hsa-miR-603
- hsa-miR-7159-5p
- hsa-miR-8485
